microRNA set: CHST8
Species: Homo sapiens
Database: miEAA, miRTarBase mature

microRNAs (1):
- hsa-miR-335-5p
